17440099-Table3
Homo sapiens, Harmonizome dataset GeneSigDB Published Gene Signatures

Study: PMID:17440099
Link: http://genesigdb.org/genesigdb/signaturedetail.jsp?signatureId=17440099-Table3
Set type: PubMedID
Association: gene-PubMedID associations by PubMedID of publication reporting gene signature
Measurement: association by data aggregation

Genes (19):
SMAD3, TGFBR2, TGFBR3, TSC22D1, SERPINE1, THBS1, CCN1, VEGFC, COL6A2, EGR1, COL4A1, IL6, VEGFA, COL6A1, IGFBP5, TGFB2, CCN2, COL6A3, PLAT
